Organism: Homo sapiens
Source: ChEA3 tissue library, heart
Content: genes co-expressed with the factor in samples of this tissue

Co-expressed genes (300):
EMILIN2, ADAM11, GATA4, HAND2, RCSD1, PRDM16, RASSF5, FXYD6, IRF2BPL, PPP1R14C, MTSS1, TMC6, TMEM163, CASZ1, EFNB3, SOX12, COL18A1, GREP1, PRR5, CACNA1G, HCN4, ENTREP1, LRRC10, KLHDC8B, OGDHL,
ZNF467, LINGO1, BMP7, CYFIP2, ASPNAT, IRX4, SMTNL2, ERBB2, SLC25A6, SLC25A5, GRID1, CPXM1, RADIL, SMARCD3, TRH, PFKP, TSC22D2, CACNA1H, ALDH4A1, KLHDC3, COLEC11, MMP15, SOBP, BCAM, FOXP4,
FAM171A2, B4GALNT3, STK39, MYO18A, PDGFD, UNC5CL, FOXO6, FANCE, SH3BGR, PAK4, HEPH, CADM4, BCL11A, SREBF2, MAGEF1, PLAC1, BMP5, CELSR1, WNT11, TNNI1, SLC27A3, NDN, GPI, MTUS2, ETV1,
WDR6, REPIN1, SMYD1, LPCAT4, MIR1915HG, NPPC, TMEM94, FAM81A, NEURL2, RAI1, DNAJC6, OIT3, DCHS1, PNMA8A, GBA2, GABBR1, AHDC1, SNTA1, NREP, CDCA7L, SPSB4, EVL, NYNRIN, CCDC8, RHOT2,
LRFN1, CTB-60B18.23, TMEM178A, MVB12B, RBM24, TRIM50, NFYC, FGF18, SHC2, SIPA1L2, PRKAR1B, TNFRSF19, FBXO46, ST6GAL1, SLC30A10, HDAC5, ATP1B1, TSPAN11, RNF207, COL23A1, EZR, DCAF7, ZFPM1, PALM2AKAP2, REC8,
PPIF, SSBP4, CORO6, RGS12, ADAMTS19, MTSS2, HGFAC, UBE2O, PLEKHA7, CORIN, MYL3, FBXL7, TRIM24, CAP2, UNC45B, CRTC1, FOXRED2, ZNF436, KCNH2, MATCAP1, PPP1R3B, GATA6, ZFP36L1, PBX2, VARS2,
PTOV1, LRATD2, H1-0, MYL7, LRRC61, ERF, ZC3H3, PACS2, PRRT4, DENND5A, FZD1, JPH2, TNN, MYL4, EPHB3, ACTC1, NAP1L3, SPPL3, PNCK, HMGCLL1, PJA1, USP11, ERMP1, CLEC2L, PRDX2,
PTH1R, ADGRB2, NISCH, DKKL1, MIB2, RNF5, PPP1R1A, DNMT3A, TSPAN9, UNK, DUSP5, RABL6, AFAP1L1, HBZ, ATP5MC2, MAG, NAA40, ZFP57, PTPRU, HK1, HSDL1, DMRTC1B, GNG5, HSPB7, COL9A3,
FBH1, MAN1C1, TEAD3, STOML3, PRMT6, CABIN1, APBB1, TSPYL3, SAMD10, MAGED2, DHDH, PLVAP, BAG6, DENND5B, FRMD4B, SUGP2, SLAIN1, JMJD7-PLA2G4B, RTKN, ZCCHC24, PCDHB15, DPYSL5, LARS2, PNMA3, PRRC2A,
PRDM11, CAMK2A, FAM163A, NT5DC4, JUP, CNTN6, GJA3, EDNRA, UBQLN2, CHN1, TYMS, ZBTB12, H1-10, HCRT, QARS, KIF26B, PPFIA4, BCAR1, ATP1B2, FIGN, COQ8B, CYP11A1, TRMU, ISYNA1, CHST13,
SF3A2, MAPK8IP3, MTARC2, MDFI, ZNF512B, PPP1R13B, TMOD1, ZMAT4, ZNF362, TSC22D4, PLAAT1, CREM, LAMA5, KHSRP, TSPYL4, PALD1, STRN4, RTL6, FITM1, MICAL3, PHF19, DAB2IP, SLC35D3, ARMCX6, NELFA,
MEIS2, LAMC3, SRF, SCRIB, POPDC2, DUSP16, MYCN, CLDN9, CENPVL3, LRCH4, CGNL1, TSPOAP1, CPSF1, CACHD1, SCGN, ANGPT1, DHX30, MARK4, PLXNA4, SLC30A3, KRT77, NUP62, MLLT1, MED24, ATP6V1G2

Transcription factor: HEY2 (hes related family bHLH transcription factor with YRPW motif 2)
